Organism: Homo sapiens
Source: Enrichr library Virus-Host PPI P-HIPSTer 2020
Set type: human proteins that interact, or are predicted to interact, with a virus or viral protein
Resource: http://phipster.org/

Genes (20):
KATNAL2, ATAD3A, STAT3, VCP, EP300, ATM, KATNAL1, FIGNL1, STAT1, TK1, TAP2, SPG7, BCS1L, AFG2B, BRCA1, SRC, GRB2, TERF2, TERF1, PSMC4

Set: Human rhinovirus A85 2C
